# protein localization to basolateral plasma membrane (GO:1903361)

Organism: Danio rerio
Source: FishEnrichr library GO Biological Process GeneRIF
Set type: genes linked to the term through PubMed papers that mention both

Genes (10):
- ap1b1 (adaptor related protein complex 1 subunit beta 1)
- atp1a1a.1 (ATPase Na+/K+ transporting subunit alpha 1a, tandem duplicate 1)
- cav1 (caveolin 1)
- crb2a (crumbs cell polarity complex component 2a)
- crb2b (crumbs cell polarity complex component 2b)
- crb3a (crumbs cell polarity complex component 3a)
- llgl2 (LLGL scribble cell polarity complex component 2)
- numb (NUMB endocytic adaptor protein)
- pard3ab (par-3 family cell polarity regulator alpha, b)
- prkci (protein kinase C, iota)
